Organism: Rattus norvegicus
Source: Rat Genome Database disease ontology annotations
Evidence codes: ISO sequence orthology

Genes annotated directly (1):
- Tspear (thrombospondin-type laminin G domain and EAR repeats): ISO from OMIM; ISO from ClinVar PMID:22678063

Disease: ectodermal dysplasia 14
An ectodermal dysplasia characterized by scalp hypotrichosis and hypodontia that has material basis in homozygous or compound heterozygous mutation in the TSPEAR gene on chromosome 21q22.3.
Identifier: DOID:0111662
Synonyms: ECTD14; ECTN14; ECTODERMAL DYSPLASIA 14, HAIR/TOOTH TYPE WITH OR WITHOUT HYPOHIDROSIS; Ectodermal dysplasia-14 of the hair/tooth type; hypohidrotic/hair/tooth/nail type; TSPEAR-related disorder of tooth and hair follicle morphogenesis
Parent terms: is a autosomal recessive disease; is a ectodermal dysplasia
